GO term: mitotic DNA replication lagging strand elongation
Species: Nakaseomyces glabratus CBS 138
Database: Gene Ontology annotations
Description: Any lagging strand elongation that is involved in mitotic cell cycle DNA replication.
Identifier: GO:1903459
Synonyms: lagging strand elongation involved in DNA replication involved in S phase involved in mitotic cell cycle; lagging strand elongation involved in DNA replication involved in S-phase involved in mitotic cell cycle; lagging strand elongation involved in mitotic DNA replication; lagging strand elongation involved in mitotic nuclear cell cycle DNA replication
Parent terms: is a lagging strand elongation; is a DNA strand elongation involved in mitotic DNA replication
Aspect: biological process
Evidence codes: IEA electronic annotation

Genes annotated directly (2):
- CAGL0D01716g: acts upstream of or within, IEA
- CAGL0L07348g: acts upstream of or within, IEA
